Organism: Mus musculus
Source: MSigDB 2026.2.Mm, Mammalian Phenotype Ontology

Members (116):
Acacb, Acot13, Actb, Adck2, Adra1b, Agpat2, Ahsg, Angptl3, Ap4e1, Apoa2, Asxl1, Bbs12, Bcat2, Bloc1s2, Bscl2, C1qtnf1, C1qtnf12, C2cd5, C3, C3ar1, C5ar1, Cacna2d3, Cbl, Cc2d1b, Ccl2,
Ccny, Cdk15, Ceacam16, Cebpb, Cenpo, Ces1d, Chd7, Chn1, Cideb, Cidec, Cldn12, Cldn19, Crbn, Crebbp, Crhr2, Crtc3, Ctf1, Cyb5d1, Dbn1, Dgat2, Diaph3, Dip2b, Dnajc15, Dop1b, Dpy19l3,
Dusp1, Ehd2, Emid1, Fgf21, Fgl1, Foxo1, Hnf4a, Hspb3, Igf2bp2, Inpp5k, Inppl1, Irf8, Kif26b, Krt7, Lipe, Lpin2, Mier1, Mindy1, Mir22, Mlxipl, Mmp8, Mpzl3, Ncald, Ncoa3, Nfkbid,
Nr1h4, Nsun2, Nuak2, Or4m1, Osm, Palb2, Phyh, Pitx3, Plaat3, Plin2, Pnpla2, Pon3, Pparg, Ppargc1b, Ppm1l, Prep, Prkag2, Pycr1, Rarres2, Resp18, Rfc1, Rint1, Rnf169, Rock2, Rpa1,
Sar1b, Scp2, Scube3, Sec24a, Ska2, Slc27a5, Slc2a4, Slc6a3, Snf8, Snrk, Sorbs2, Stard10, Tpgs2, Ucp1, Ucp3, Zbtb32

Gene set: MP_DECREASED_CIRCULATING_FREE_FATTY_ACIDS_LEVEL
lower than normal levels of the fatty acids which occur in plasma as a result of lipolysis in adipose tissue or when plasma triacylglycerols are taken into tissues
Exact source: MP:0002702
